GO term: negative regulation of ubiquitin protein ligase activity
Species: Rattus norvegicus
Database: Gene Ontology annotations
Description: Any process that stops, prevents or reduces the frequency, rate or extent of ubiquitin protein ligase activity.
Identifier: GO:1904667
Synonyms: down regulation of protein ubiquitination activity; down regulation of ubiquitin ligase activity; down regulation of ubiquitin protein ligase activity; down-regulation of protein ubiquitination activity; down-regulation of ubiquitin ligase activity; down-regulation of ubiquitin protein ligase activity
Parent terms: is a negative regulation of ubiquitin-protein transferase activity; is a regulation of ubiquitin protein ligase activity
Aspect: biological process
Evidence codes: ISS sequence or structural similarity

Genes annotated directly (1):
- Mad2l2 (mitotic arrest deficient 2 like 2): involved in, ISS
